microRNA set: FAM198B
Species: Homo sapiens
Database: miEAA, NPInter mature

microRNAs (6):
- hsa-miR-183-3p
- hsa-miR-548n
- hsa-miR-769-3p
- hsa-miR-3176
- hsa-miR-146b-3p
- hsa-miR-323a-3p
